Organism: Danio rerio
Source: ZFIN single-gene phenotypes, by affected structure or process
Aspect: zebrafish anatomy

Genes whose perturbation gives this phenotype (5):
- nkx3-2 (NK3 homeobox 2): (embryonic skeletal joint morphogenesis decreased process quality) nkx3-2<uu3731/uu3731> ZDB-PUB-221116-4; (absent) el10Tg/+ + MO1-nkx3-2 ZDB-PUB-210120-15; (chondrocyte proliferative) nkx3-2<el802/el802> ZDB-PUB-210120-15; 12 more
- gon4lb (gon-4 like b): (decreased width) RW + MO1-gon4lb ZDB-PUB-241106-8
- col11a2 (collagen, type XI, alpha 2): (decreased size) col11a2<sa18324/sa18324> ZDB-PUB-180927-4; (morphology) col11a2<sa18324/sa18324> ZDB-PUB-180927-4; (movement quality) col11a2<sa18324/sa18324> ZDB-PUB-180927-4; 4 more
- frk (fyn related Src family tyrosine kinase): (morphology) WT + MO1-frk + MO2-frk ZDB-PUB-220908-8
- fgf8a (fibroblast growth factor 8a): (decreased width) fgf8a<ti282a/ti282a> ZDB-PUB-190902-20; (decreased width) fgf8a<ti282a/+> ZDB-PUB-190902-20

Phenotype: Meckel's cartilage-palatoquadrate cartilage joint
Joint between Meckel's cartilage and palatoquadrate cartilage.
Identifier: ZFA:0007117
Synonyms: jaw joint
Parent terms: is a joint
